regulation of hematopoietic progenitor cell differentiation (GO:1901532)
Danio rerio, FishEnrichr library GO Biological Process 2018

Set type: genes annotated to a Gene Ontology biological process

Genes (28):
- adora2b (adenosine A2b receptor)
- tlr4bb (toll-like receptor 4b, duplicate b)
- pomcb (proopiomelanocortin b)
- cdca7a (cell division cycle associated 7a)
- fgfr2 (fibroblast growth factor receptor 2)
- tph2 (tryptophan hydroxylase 2 (tryptophan 5-monooxygenase))
- fgf10a (fibroblast growth factor 10a)
- crhb (corticotropin releasing hormone b)
- mettl3 (methyltransferase like 3)
- pdgfra (platelet-derived growth factor receptor, alpha polypeptide)
- tnfrsf1b (tumor necrosis factor receptor superfamily, member 1B)
- myd88 (MYD88 innate immune signal transduction adaptor)
- ythdf2 (YTH N6-methyladenosine RNA binding protein F2)
- tph1a (tryptophan hydroxylase 1 (tryptophan 5-monooxygenase) a)
- dnmt3bb
- nelfb (negative elongation factor complex member B)
- tph1b (tryptophan hydroxylase 1b)
- wnt16 (wingless-type MMTV integration site family, member 16)
- fgfr3 (fibroblast growth factor receptor 3)
- supt5h (SPT5 homolog, DSIF elongation factor subunit)
- nelfe (negative elongation factor complex member E)
- nfkbiaa (nuclear factor of kappa light polypeptide gene enhancer in B-cells inhibitor, alpha a)
- nr3c1 (nuclear receptor subfamily 3, group C, member 1 (glucocorticoid receptor))
- pomca (proopiomelanocortin a)
- f11r.1 (F11 receptor, tandem duplicate 1)
- fgfr4 (fibroblast growth factor receptor 4)
- dld (deltaD)
- csf3r (colony stimulating factor 3 receptor)
